Organism: Arabidopsis thaliana
Source: Gene Ontology annotations
Aspect: biological process
Evidence codes: IBA biological aspect of ancestor; IDA direct assay; IMP mutant phenotype

Genes annotated directly (13):
- SAG29 (senescence-associated gene 29): involved in, IMP PMID:20963606
- SEU (SEUSS transcriptional co-regulator): involved in, IMP PMID:36376475
- NTL9 (NAC transcription factor-like 9): involved in, IDA PMID:18443413
- MSL3 (MSCS-like 3): involved in, IBA
- AT5G62460 (RING/FYVE/PHD zinc finger superfamily protein): acts upstream of or within, IMP PMID:27605931
- AT5G57345 (uncharacterized protein): acts upstream of or within, IMP PMID:27717369
- AT2G22660 (DNA-binding protein, putative (duplicated DUF1399)): involved in, IMP; IBA
- CIPK21 (CBL-interacting protein kinase 21): acts upstream of or within, IMP PMID:26198257
- ATL63 (TOXICOS EN LEVADURA 63): acts upstream of or within, IMP PMID:25704231
- MSL2 (MSCS-like 2): involved in, IBA
- AT4G16830 (Hyaluronan / mRNA binding family): acts upstream of or within, IMP PMID:25783413
- TLP3 (tubby like protein 3): acts upstream of or within, IDA PMID:22751378
- AT4G37900 (hypothetical protein (duplicated DUF1399)): involved in, IMP PMID:25653657; IBA

Further genes annotated to more specific terms (59):
AT1G10090, AT1G53210, AT1G61660, AT1G67580, AT2G01900, AT2G34620, AT3G18870, AT3G25910, AT3G45410, AT3G45680, AT3G49810, AT4G04340, AT4G20310, ATA27, BGLU18, BGLU19, BGLU21, BGLU22, BGLU24, BGLU25, BGLU27, BGLU28, BGLU29, BGLU31, BGLU32,
BGLU33, BPM1, BPM2, BPM3, BPM4, BPM5, BPM6, CSD1, CSD2, CSD3, CVL1, DIN2, emb1273, MCA1, MCA2, NTL8, OCT5, OCT6, PCAP1, PEN2, PYK10, RAP2.4, RBOH F, RBOHD, RXW8,
SAP10, SIGE, SOS3, SPI, SPR1, STOP1, UGT74E2, VIP1, WOL

GO term: cellular response to osmotic stress
Any process that results in a change in state or activity of a cell (in terms of movement, secretion, enzyme production, gene expression, etc.) as a result of a stimulus indicating an increase or decrease in the concentration of solutes outside the organism or cell.
Identifier: GO:0071470
Synonyms: cellular osmotic response; cellular osmotic stress response
Parent terms: is a response to osmotic stress; is a cellular response to chemical stress; is a cellular response to abiotic stimulus
Child terms with annotated genes: osmosensory signaling pathway (8); cellular response to salt stress (53); cellular hyperosmotic response (3)
